GAL3ST1 (Homo sapiens): relations recorded in curated interaction databases

GAL3ST1 interacts with APOA1 (IntAct) [PMID 33845483]; APP (BioGRID) [PMID 21832049]; ARSA (HPRD) [PMID 2562955]; ATF2 (BIND) [PMID 15546613]; CANX (IntAct/BioGRID) [PMID 28514442, 33961781]; CHST8 (IntAct/BioGRID) [PMID 26186194, 28514442, 33961781]; DENND4A (BIND) [PMID 14980218]; E2F1 (BIND) [PMID 11799066, 11799067]; E2F4 (BIND) [PMID 11799066, 11799067, 15525513, 15782160]; ESR1 (BIND) [PMID 16009131]; FOXA1 (BIND) [PMID 16009131]; H3-4 (BIND) [PMID 15680324]; HEATR6 (BIND) [PMID 16009131]; JUN (BIND) [PMID 15546613]; LRIG1 (IntAct/BioGRID) [PMID 26186194, 28514442, 33961781]; LRIG3 (IntAct/BioGRID) [PMID 26186194, 28514442, 33961781]; NDUFA3 (IntAct/BioGRID) [PMID 26186194, 28514442, 33961781]; PIGU (BioGRID) [PMID 26186194]; PIGW (IntAct/BioGRID) [PMID 28514442, 33961781]; POLR2A (BIND) [PMID 15899964, 16009131]; PSG3 (BioGRID) [PMID 33961781]; PSG4 (IntAct/BioGRID) [PMID 26186194, 28514442]; RBL2 (BIND) [PMID 15525513]; RELA (BIND) [PMID 14527995]; SDCBP (IntAct) [PMID 26787460].
GAL3ST1 interacts with SP1 (BIND) [PMID 14980218]; TAF1 (BIND) [PMID 15899964]; TP53 (BIND) [PMID 14980218].